Gene list: TRAF3IP2
Species: Homo sapiens
Database: Harmonizome dataset Pathway Commons Protein-Protein Interactions
Description: TRAF3 interacting protein 2. This gene encodes a protein involved in regulating responses to cytokines by members of the Rel/NF-kappaB transcription factor family. These factors play a central role in innate immunity in response to pathogens, inflammatory signals and stress. This gene product interacts with TRAF proteins (tumor necrosis factor receptor-associated factors) and either I-kappaB kinase or MAP kinase to activate either NF-kappaB or Jun kinase. Several alternative transcripts encoding different isoforms have been identified. Another transcript, which does not encode a protein and is transcribed in the opposite orientation, has been identified. Overexpression of this transcript has been shown to reduce expression of at least one of the protein encoding transcripts, suggesting it has a regulatory role in the expression of this gene. [provided by RefSeq, Aug 2009] (NCBI Entrez Gene Database, 10758)
Link: http://www.ncbi.nlm.nih.gov/gene/10758
Set type: interacting protein
Association: protein-protein associations from low-throughput or high-throughput protein-protein interaction data
Measurement: association by data aggregation

Genes (21):
- TRAF3 (TNF receptor associated factor 3)
- BTRC (beta-transducin repeat containing E3 ubiquitin protein ligase)
- TRAF5 (TNF receptor associated factor 5)
- GOLGA2 (golgin A2)
- TRAF2 (TNF receptor associated factor 2)
- IKBKE (inhibitor of nuclear factor kappa B kinase subunit epsilon)
- TRAF1 (TNF receptor associated factor 1)
- IKBKG (inhibitor of nuclear factor kappa B kinase regulatory subunit gamma)
- TRAF6 (TNF receptor associated factor 6)
- IL17RA (interleukin 17 receptor A)
- UBC (ubiquitin C)
- MAP3K7 (mitogen-activated protein kinase kinase kinase 7)
- SRSF1 (serine and arginine rich splicing factor 1)
- CHUK (component of inhibitor of nuclear factor kappa B kinase complex)
- FBXW11 (F-box and WD repeat domain containing 11)
- CD40 (CD40 molecule)
- MDFI (MyoD family inhibitor)
- IKBKB (inhibitor of nuclear factor kappa B kinase subunit beta)
- IL17A (interleukin 17A)
- TNFRSF13C (TNF receptor superfamily member 13C)
- TBK1 (TANK binding kinase 1)
